# Cutis laxa

Organism: Homo sapiens
Source: Human Phenotype Ontology gene annotations

Wrinkled, redundant, inelastic and sagging skin.

Genes with this phenotype in their diseases (63):
- AARS1 (alanyl-tRNA synthetase 1): trichothiodystrophy 8, nonphotosensitive (OMIM:619691, 1/2)
- ABCC6 (ATP binding cassette subfamily C member 6): autosomal recessive inherited pseudoxanthoma elasticum (OMIM:264800, 7/16)
- ALDH18A1 (aldehyde dehydrogenase 18 family member A1): cutis laxa, autosomal dominant 3 (OMIM:616603, 8/8); ALDH18A1-related de Barsy syndrome (OMIM:219150, 4/4); Autosomal dominant cutis laxa (ORPHA:90348, very frequent)
- ALG8 (ALG8 alpha-1,3-glucosyltransferase): ALG8-CDG (ORPHA:79325, occasional)
- ASXL1 (ASXL transcriptional regulator 1): Bohring-Opitz syndrome (OMIM:605039, 2/7)
- ATP6AP1 (ATPase H+ transporting accessory protein 1): immunodeficiency 47 (OMIM:300972, 3/3)
- ATP6AP2 (ATPase H+ transporting accessory protein 2): congenital disorder of glycosylation, type IIr (OMIM:301045, 3/3)
- ATP6V0A2 (ATPase H+ transporting V0 subunit a2): autosomal recessive cutis laxa type 2A (OMIM:219200); Autosomal recessive cutis laxa type 2, classic type (ORPHA:357074, very frequent); Wrinkly skin syndrome (ORPHA:2834, very frequent)
- ATP6V1A (ATPase H+ transporting V1 subunit A): Autosomal recessive cutis laxa type 2, classic type (ORPHA:357074, very frequent); autosomal recessive cutis laxa type 2D (OMIM:617403, 3/3)
- ATP6V1E1 (ATPase H+ transporting V1 subunit E1): Autosomal recessive cutis laxa type 2, classic type (ORPHA:357074, very frequent); autosomal recessive cutis laxa type 2C (OMIM:617402, 5/6)
- ATP7A (ATPase copper transporting alpha): Menkes disease (OMIM:309400)
- B3GALT6 (beta-1,3-galactosyltransferase 6): Ehlers-Danlos syndrome, spondylodysplastic type, 2 (OMIM:615349, 8/14)
- B3GAT3 (beta-1,3-glucuronyltransferase 3): Larsen-like syndrome, B3GAT3 type (OMIM:245600)
- B4GALT7 (beta-1,4-galactosyltransferase 7): B4GALT7-related spondylodysplastic Ehlers-Danlos syndrome (ORPHA:75496, very frequent)
- BCL11B (BCL11 transcription factor B): immunodeficiency 49 (OMIM:617237)
- CD96 (CD96 molecule): C syndrome (OMIM:211750)
- CHST3 (carbohydrate sulfotransferase 3): Larsen-like syndrome, B3GAT3 type (OMIM:245600)
- DLK1 (delta like non-canonical Notch ligand 1): Kagami-Ogata syndrome due to paternal uniparental disomy of chromosome 14 (ORPHA:96334, occasional)
- EFEMP1 (EGF-like fibulin extracellular matrix protein 1): cutis laxa, autosomal recessive, type 1d (OMIM:620780, 1/4)
- EFEMP2 (EGF-like fibulin extracellular matrix protein 2): cutis laxa, autosomal recessive, type 1B (OMIM:614437, 3/3); Autosomal recessive cutis laxa type 1 (ORPHA:90349, obligate)
- ELN (elastin): cutis laxa, autosomal dominant 1 (OMIM:123700, 2/3); Williams-Beuren syndrome (OMIM:194050, frequent); Autosomal dominant cutis laxa (ORPHA:90348, very frequent)
- EMILIN1 (elastin microfibril interfacer 1): arterial tortuosity-bone fragility syndrome (OMIM:620908, 3/6)
- EZH2 (enhancer of zeste 2 polycomb repressive complex 2 subunit): Weaver syndrome (OMIM:277590, 2/3)
- FBLN5 (fibulin 5): cutis laxa, autosomal dominant 2 (OMIM:614434); Autosomal dominant cutis laxa (ORPHA:90348, very frequent); Autosomal recessive cutis laxa type 1 (ORPHA:90349, obligate); 1 more
- FBN1 (fibrillin 1): Neonatal Marfan syndrome (ORPHA:284979, very frequent)
- FKBP14 (FKBP prolyl isomerase 14): Ehlers-Danlos syndrome, kyphoscoliotic type, 2 (OMIM:614557, 1/1)
- FLNA (filamin A): cardiac valvular dysplasia, X-linked (OMIM:314400, very rare)
- GGCX (gamma-glutamyl carboxylase): Pseudoxanthoma elasticum-like skin manifestations with retinitis pigmentosa (ORPHA:436274, obligate); Body skin hyperlaxity due to vitamin K-dependent coagulation factor deficiency (ORPHA:91135, very frequent); Hereditary combined deficiency of vitamin K-dependent clotting factors (ORPHA:98434, occasional)
- GNB2 (G protein subunit beta 2): neurodevelopmental disorder with hypotonia and dysmorphic facies (OMIM:619503, 1/1)
- GORAB (golgin, RAB6 interacting): geroderma osteodysplasticum (OMIM:231070)
- GSN (gelsolin): AGel amyloidosis (ORPHA:85448, frequent); Finnish type amyloidosis (OMIM:105120, 5/7)
- IFT140 (intraflagellar transport 140): short-rib thoracic dysplasia 9 with or without polydactyly (OMIM:266920, 1/1)
- IFT43 (intraflagellar transport 43): cranioectodermal dysplasia 3 (OMIM:614099)
- IPO8 (importin 8): VISS syndrome (OMIM:619472, 2/9)
- LTBP1 (latent transforming growth factor beta binding protein 1): cutis laxa, autosomal recessive, type 2E (OMIM:619451, 8/8); Autosomal recessive cutis laxa type 1 (ORPHA:90349, obligate)
- LTBP4 (latent transforming growth factor beta binding protein 4): cutis laxa with severe pulmonary, gastrointestinal and urinary anomalies (OMIM:613177, 4/4)
- MAN1B1 (mannosidase alpha class 1B member 1): MAN1B1-CDG (ORPHA:397941, occasional); Rafiq syndrome (OMIM:614202, 5/7)
- MEG3 (maternally expressed 3): Kagami-Ogata syndrome due to paternal uniparental disomy of chromosome 14 (ORPHA:96334, occasional)
- MEGF8 (multiple EGF like domains 8): MEGF8-related Carpenter syndrome (OMIM:614976, 2/5)
- MLXIPL (MLX interacting protein like): Williams-Beuren syndrome (OMIM:194050, frequent)
- NAA10 (N-alpha-acetyltransferase 10, NatA catalytic subunit): Ogden syndrome (OMIM:300855, 3/8); Ogden syndrome (ORPHA:276432, occasional)
- NBAS (NBAS subunit of NRZ tethering complex): short stature-optic atrophy-Pelger-Huët anomaly syndrome (OMIM:614800, 34/34)
- PTBP1 (polypyrimidine tract binding protein 1): STAD syndrome (OMIM:621495, 1/1)
- PTDSS1 (phosphatidylserine synthase 1): Lenz-Majewski hyperostotic dwarfism (OMIM:151050, 5/5)
- PTEN (phosphatase and tensin homolog): macrocephaly-autism syndrome (OMIM:605309, 1/3)
- PYCR1 (pyrroline-5-carboxylate reductase 1): PYCR1-related de Barsy syndrome (OMIM:614438, 22/22); autosomal recessive cutis laxa type 2B (OMIM:612940, 6/6)
- RIN2 (Ras and Rab interactor 2): RIN2 syndrome (OMIM:613075)
- RMP64 (ribonuclease MRP subunit p64): anauxetic dysplasia 3 (OMIM:618853, 5/5)
- RNU5B-1 (RNA, U5B small nuclear 1): neurodevelopmental disorder with seizures and joint laxity (OMIM:621302, 2/6)
- RPS6KA3 (ribosomal protein S6 kinase A3): Coffin-Lowry syndrome (OMIM:303600)
- RTL1 (retrotransposon Gag like 1): Kagami-Ogata syndrome due to paternal uniparental disomy of chromosome 14 (ORPHA:96334, occasional)
- SLC25A24 (solute carrier family 25 member 24): Progeroid syndrome, Petty type (ORPHA:2963, very frequent)
- SLC2A10 (solute carrier family 2 member 10): arterial tortuosity syndrome (OMIM:208050, 5/14)
- SLC7A7 (solute carrier family 7 member 7): lysinuric protein intolerance (OMIM:222700)
- SPINT2 (serine peptidase inhibitor, Kunitz type 2): congenital secretory sodium diarrhea 3 (OMIM:270420, occasional)
- SRD5A3 (steroid 5 alpha-reductase 3): SRD5A3-congenital disorder of glycosylation (OMIM:612379)
- VIPAS39 (VPS33B interacting protein, apical-basolateral polarity regulator, spe-39 homolog): Arthrogryposis-renal dysfunction-cholestasis syndrome (ORPHA:2697, occasional)
- VKORC1 (vitamin K epoxide reductase complex subunit 1): Hereditary combined deficiency of vitamin K-dependent clotting factors (ORPHA:98434, occasional)
- VPS33B (VPS33B late endosome and lysosome associated): Arthrogryposis-renal dysfunction-cholestasis syndrome (ORPHA:2697, occasional)
- WDR19 (WD repeat domain 19): cranioectodermal dysplasia 4 (OMIM:614378, 2/2)
- WDR35 (WD repeat domain 35): cranioectodermal dysplasia 2 (OMIM:613610)
- XYLT1 (xylosyltransferase 1): autosomal recessive inherited pseudoxanthoma elasticum (OMIM:264800, 7/16)
- XYLT2 (xylosyltransferase 2): autosomal recessive inherited pseudoxanthoma elasticum (OMIM:264800, 7/16)

Genes in whose patients this phenotype was looked for and not seen (2):
- B3GALT6 : spondyloepimetaphyseal dysplasia with joint laxity, type 1, with or without fractures (OMIM:271640, 0/5)
- TGFB2 (transforming growth factor beta 2): Loeys-Dietz syndrome 4 (OMIM:614816, 0/13)

Further genes annotated to more specific terms (74):
- ADAMTS2 (ADAM metallopeptidase with thrombospondin type 1 motif 2)
- AEBP1 (AE binding protein 1)
- ALG12 (ALG12 alpha-1,6-mannosyltransferase)
- ANTXR1 (ANTXR cell adhesion molecule 1)
- B4GALT1 (beta-1,4-galactosyltransferase 1)
- BAZ1B (bromodomain adjacent to zinc finger domain 1B)
- BRAF (B-Raf proto-oncogene, serine/threonine kinase)
- BUD23 (BUD23 rRNA methyltransferase and ribosome maturation factor)
- C1R (complement C1r)
- CDK13 (cyclin dependent kinase 13)
- CEP55 (centrosomal protein 55)
- CHST14 (carbohydrate sulfotransferase 14)
- CLIP2 (CAP-Gly domain containing linker protein 2)
- COL3A1 (collagen type III alpha 1 chain)
- CSPP1 (centrosome and spindle pole associated protein 1)
- DNAJC30 (DnaJ heat shock protein family (Hsp40) member C30)
- DSE (dermatan sulfate epimerase)
- EBP (EBP cholestenol delta-isomerase)
- EIF4H (eukaryotic translation initiation factor 4H)
- ENPP1 (ectonucleotide pyrophosphatase/phosphodiesterase 1)
- EXT1 (exostosin glycosyltransferase 1)
- FGF20 (fibroblast growth factor 20)
- FGFR2 (fibroblast growth factor receptor 2)
- FGFR3 (fibroblast growth factor receptor 3)
- FIG4 (FIG4 phosphoinositide 5-phosphatase)
- FKBP6 (FKBP prolyl isomerase family member 6 (inactive))
- FOXC1 (forkhead box C1)
- GPX4 (glutathione peroxidase 4)
- GTF2I (general transcription factor IIi)
- GTF2IRD1 (GTF2I repeat domain containing 1)
- GTF2IRD2 (GTF2I repeat domain containing 2)
- H1-4 (H1.4 linker histone, cluster member)
- HPGD (15-hydroxyprostaglandin dehydrogenase)
- HRAS (HRas proto-oncogene, GTPase)
- KIAA0586 (KIAA0586)
- KRAS (KRas proto-oncogene, GTPase)
- LIMK1 (LIM domain kinase 1)
- LZTR1 (leucine zipper like post translational regulator 1)
- MAP2K1 (mitogen-activated protein kinase kinase 1)
- MAP2K2 (mitogen-activated protein kinase kinase 2)
- METTL27 (methyltransferase like 27)
- MRAS (muscle RAS oncogene homolog)
- MRPS16 (mitochondrial ribosomal protein S16)
- MRPS22 (mitochondrial ribosomal protein S22)
- NCF1 (neutrophil cytosolic factor 1)
- NDUFB10 (NADH:ubiquinone oxidoreductase subunit B10)
- NDUFB11 (NADH:ubiquinone oxidoreductase subunit B11)
- NPR2 (natriuretic peptide receptor 2)
- NSD1 (nuclear receptor binding SET domain protein 1)
- OTUD5 (OTU deubiquitinase 5)
- PEX1 (peroxisomal biogenesis factor 1)
- PIGA (phosphatidylinositol glycan anchor biosynthesis class A)
- PITX2 (paired like homeodomain 2)
- PLOD1 (procollagen-lysine,2-oxoglutarate 5-dioxygenase 1)
- PRMT7 (protein arginine methyltransferase 7)
- RAD21 (RAD21 cohesin complex component)
- RFC2 (replication factor C subunit 2)
- RIT1 (Ras like without CAAX 1)
- SEPTIN9 (septin 9)
- SH3PXD2B (SH3 and PX domains 2B)
- SLC6A8 (solute carrier family 6 member 8)
- STX1A (syntaxin 1A)
- SUZ12 (SUZ12 polycomb repressive complex 2 subunit)
- TBL2 (transducin beta like 2)
- TBX15 (T-box transcription factor 15)
- TMEM270 (transmembrane protein 270)
- TRAF7 (TNF receptor associated factor 7)
- TRPS1 (transcriptional repressor GATA binding 1)
- TWIST2 (twist family bHLH transcription factor 2)
- VAC14 (VAC14 component of PIKFYVE complex)
- VPS37D (VPS37D subunit of ESCRT-I)
- WDR37 (WD repeat domain 37)
- WDR81 (WD repeat domain 81)
- ZNF469 (zinc finger protein 469)

Identifier: HP:0000973
Synonyms: Chalazoderma; Cutaneous laxity; Dermatochalasia; Dermatomegaly; Elastolysis; Generalised elastolysis
Parent terms: is a Abnormally lax or hyperextensible skin
Child terms with annotated genes: Redundant skin (94); Palmoplantar cutis laxa (9)
